Organism: Escherichia coli K-12
Source: Gene Ontology annotations
Aspect: molecular function
Evidence codes: IDA direct assay

Genes annotated directly (1):
- cdd (cytidine/deoxycytidine deaminase): enables, IDA PMID:3910086

GO term: pyrimidine nucleoside binding
Binding to a pyrimidine nucleoside, a compound consisting of a pyrimidine base linked either to ribose or deoxyribose.
Identifier: GO:0001884
Parent terms: is a nucleoside binding
